# cilium

Organism: Homo sapiens
Source: Gene Ontology annotations
Aspect: cellular component
Further genes annotated only to more specific terms: 520
Evidence codes: IBA biological aspect of ancestor; IC inferred by curator; IDA direct assay; IEA electronic annotation; IMP mutant phenotype; ISS sequence or structural similarity; NAS non-traceable author statement; TAS traceable author statement

A specialized eukaryotic organelle that consists of a filiform extrusion of the cell surface and of some cytoplasmic parts. Each cilium is largely bounded by an extrusion of the cytoplasmic (plasma) membrane, and contains a regular longitudinal array of microtubules, anchored to a basal body.

Genes annotated directly (168):
- AHI1: located in, IDA (part of kidney collecting duct epithelial cell) PMID:18633336; IC PMID:21959375; ISS
- ALPK1: is active in, IBA | located in, IDA PMID:30967659; IEA
- ARL13B: located in, IDA; IDA PMID:24421332; IDA PMID:27623382; TAS; 2 more
- ARL3: located in, IDA; IDA PMID:16525022; TAS
- ARL6: located in, IDA; IDA PMID:22139371; TAS
- ATP6V1D: colocalizes with, IDA PMID:21844891 | located in, IEA
- BBS4: located in, IDA (part of retinal pigment epithelial cell) PMID:23943788; IDA PMID:24550735; IEA
- BBS9: located in, IDA; IDA PMID:22139371; IDA (part of retinal pigment epithelial cell) PMID:23943788; IDA PMID:24550735
- BEST2: located in, ISS
- C1orf87: located in, IDA PMID:28282151; IEA
- CADPS2 (calcium dependent secretion activator 2): located in, IDA PMID:38538594; IEA
- CBL: located in, IDA PMID:29237719; IEA
- CCDC17: located in, IDA PMID:28282151; IEA
- CCDC181: located in, IDA PMID:28282151; IEA
- CCDC39: located in, IDA PMID:27120127
- CCDC40: is active in, IBA | located in, IDA PMID:27120127; ISS; IEA
- CCDC66: is active in, IBA | located in, IDA; IDA PMID:28235840; IDA PMID:36606424; IEA
- CCSAP: located in, IDA PMID:22493317; IEA
- CEP104: is active in, IBA | located in, IDA PMID:36606424; IEA
- CEP19: located in, IDA PMID:28625565
- CEP41: located in, IDA; IDA PMID:22246503; IEA
- CFAP126: located in, IDA; ISS; IEA
- CFAP20: located in, IDA PMID:20118210; IEA
- CFAP206: located in, NAS PMID:36417862
- CFAP221: located in, IDA; IEA; ISS
- CFAP45 (cilia and flagella associated protein 45): located in, IDA PMID:31429579; IEA
- CFAP53: located in, IDA PMID:38538594; IEA
- CFAP68: located in, IDA PMID:38538594; IEA
- CFAP77: located in, IDA PMID:28282151; IEA
- CILK1: is active in, IBA | located in, IDA; ISS; IEA
- CIMIP1: located in, IDA PMID:25786037; IEA
- CIMIP5: located in, IDA PMID:38538594; IEA
- CLXN: located in, IDA PMID:31429579; NAS PMID:35006274; ISS; IEA
- CSPP1: located in, IDA PMID:36606424; IEA
- CYB5D1: located in, NAS PMID:36417862
- DAW1: located in, ISS
- DCDC2: located in, IDA (part of hippocampal neuron) PMID:21698230; IDA PMID:25601850; IDA PMID:27319779; IEA
- DNAAF11 (dynein axonemal assembly factor 11): located in, IDA (part of external nose; part of respiratory tract epithelial cell) PMID:23122589; IEA
- DNAH7: located in, IDA PMID:11877439
- DNAI1: located in, IDA; TAS PMID:10577904; IDA PMID:27120127
- DNAJB13: located in, NAS PMID:36417862
- DNALI1: located in, IDA; IDA PMID:27120127; IEA
- DRC1 (dynein regulatory complex subunit 1): is active in, IEA
- DRC4: located in, IDA; IDA PMID:16643277; IDA PMID:27120127; IEA
- DRD1: located in, IDA PMID:28154160
- DRD2: is active in, IEA | located in, IDA PMID:28154160
- DRD5: located in, IDA PMID:28154160
- DYDC1: located in, NAS PMID:36417862
- DYNC2H1: located in, NAS PMID:30065109; NAS PMID:32229580; TAS
- DYNC2I1 (dynein 2 intermediate chain 1): located in, IDA; NAS PMID:30065109; NAS PMID:32229580; TAS; 1 more
- DYNC2I2: located in, IDA PMID:25205765; NAS PMID:30065109; NAS PMID:32229580; TAS; 1 more
- DYNC2LI1 (dynein cytoplasmic 2 light intermediate chain 1): located in, IDA; NAS PMID:30065109; NAS PMID:32229580; TAS; 2 more
- DYNLL1: located in, NAS PMID:30065109; NAS PMID:32229580; TAS
- DYNLL2: located in, NAS PMID:30065109; NAS PMID:36417862; TAS
- DYNLRB1: located in, NAS PMID:30065109; NAS PMID:32229580; TAS
- DYNLRB2: located in, NAS PMID:30065109; TAS
- DYNLT1: located in, NAS PMID:30065109; NAS PMID:32229580
- DYNLT2B (dynein light chain Tctex-type 2B): located in, NAS PMID:30065109; NAS PMID:32229580
- DYNLT3: located in, NAS PMID:30065109
- EFCAB7: located in, TAS; IEA
- EHD1: located in, IDA; IDA PMID:31615969
- ELMOD1: is active in, IBA; IEA
- ELMOD3: is active in, IBA; IEA
- ERICH3: located in, IDA; IDA PMID:28282151; IEA
- EVC: located in, IDA PMID:21356043; IEA
- FFAR4: located in, IDA PMID:31761534; IEA
- FHDC1: located in, IDA; IDA PMID:29742020; IEA
- FLCN: located in, IDA PMID:23784378; TAS PMID:25126726; IEA
- FUZ (fuzzy planar cell polarity protein): located in, NAS PMID:27158779
- GALR2: located in, IDA PMID:28154160
- GALR3: located in, IDA PMID:28154160
- GLI3 (GLI family zinc finger 3): located in, IDA PMID:16254602; IDA PMID:19592253; IEA
- GPR19: located in, IDA PMID:28154160; IEA
- GPR83: located in, IDA PMID:28154160; IEA
- GPR88: located in, IDA PMID:28154160
- HYDIN: located in, IDA PMID:31429579; IEA
- IFT122: located in, NAS PMID:27806291; IDA PMID:29220510; TAS; ISS; 1 more
- IFT140: located in, NAS PMID:27806291; IDA PMID:27932497; TAS; IEA
- IFT172: located in, NAS PMID:26980730; TAS; ISS; IEA
- IFT20: located in, NAS PMID:26980730; TAS; ISS; IEA
- IFT22: located in, NAS PMID:26980730; TAS; IEA
- IFT25 (intraflagellar transport 25): is active in, IBA | located in, NAS PMID:26980730; TAS; IEA
- IFT27: is active in, IBA | located in, IDA PMID:25443296; NAS PMID:26980730; TAS; IEA
- IFT38: is active in, IBA | located in, IDA; NAS PMID:26980730; TAS; IEA
- IFT43: is active in, IBA | located in, IDA; NAS PMID:27806291; IDA PMID:27932497; TAS; 2 more
- IFT46: located in, NAS PMID:26980730; TAS; IEA
- IFT52: is active in, IBA | located in, NAS PMID:26980730; TAS; IEA
- IFT54: located in, NAS PMID:26980730; TAS; IEA
- IFT56: located in, NAS PMID:26980730; IMP PMID:31595528; TAS; ISS; 1 more
- IFT57: is active in, IBA | located in, NAS PMID:26980730; TAS; IEA
- IFT70B: located in, NAS PMID:26980730; TAS; IEA
- IFT74: is active in, IBA | located in, NAS PMID:26980730; TAS; IEA
- IFT80: is active in, IBA | located in, NAS PMID:26980730; TAS; IEA
- IFT81 (intraflagellar transport 81): located in, NAS PMID:26980730; TAS; IEA
- IFT88: located in, IDA; IDA PMID:24421332; NAS PMID:26980730; IDA PMID:27727273; 4 more
- INPP5E: located in, TAS; IEA
- INTU (inturned planar cell polarity protein): is active in, IBA | located in, NAS PMID:27158779
- INVS: is active in, IBA | located in, IDA; IEA
- IQCE: located in, TAS; IEA
- KIF17 (kinesin family member 17): is active in, IBA | located in, TAS; ISS; IEA
- KIF3A: located in, TAS; ISS; IEA
- KIF3B: located in, TAS; ISS; IEA
- KIF7: located in, IDA; IDA PMID:19592253; IEA
- KISS1R: located in, IDA PMID:28154160
- LCA5: located in, IDA PMID:21606596; IEA
- MCHR1: located in, IDA PMID:28154160
- MICALL1: located in, IDA PMID:31615969
- NEK5: located in, IDA PMID:31429579; IEA
- NEK8: is active in, IBA | located in, IDA; IDA PMID:26967905; ISS; IEA | part of, IMP PMID:18199800
- NME5: is active in, IBA | located in, NAS PMID:36417862; IEA
- NME7: located in, IDA PMID:38538594; IDA PMID:39824631; IEA
- NPFFR1: is active in, IEA | located in, IDA PMID:28154160
- NPHP3: located in, IDA; IDA PMID:20462968; IDA PMID:22085962; TAS; 1 more
- NPR2: is active in, IEA
- NPY2R: is active in, IBA; IEA | located in, IDA PMID:28154160; IEA
- ODAD1 (outer dynein arm docking complex subunit 1): located in, IDA PMID:23261303; NAS PMID:35006274
- ODAD2: located in, NAS PMID:35006274
- ODAD3: located in, NAS PMID:35006274; IEA; ISS
- ODAD4: located in, NAS PMID:35006274
- ODF2: located in, IDA PMID:17646400; IEA
- OFD1: located in, IDA PMID:20230748; IEA
- P2RY1: located in, IDA PMID:28154160
- PCARE: located in, IDA PMID:20398886
- PDZD7: is active in, IBA | located in, IDA; IDA PMID:20440071; IEA
- PKD1: located in, IDA PMID:28154160; ISS; IEA
- PKD1L1: located in, ISS
- PKD2: located in, IDA PMID:28154160; ISS; IEA
- PKHD1: located in, IDA; IDA PMID:15458427; IDA PMID:16956880; IDA PMID:17470460; 2 more
- PRLHR: located in, IDA PMID:28154160
- PROM2: is active in, IBA | located in, ISS PMID:12514187
- RAB10: located in, IDA PMID:20576682; IEA
- RAB11A: located in, IDA PMID:29514088; IEA
- RAB15: located in, IDA PMID:17646400
- RAB8A: colocalizes with, IDA PMID:21844891 | located in, IDA PMID:17646400; IDA PMID:24421332; IEA
- ROPN1L: located in, IDA PMID:27120127; NAS PMID:36417862; IEA
- RP2: is active in, IBA | located in, TAS; IEA
- RPGR: located in, IDA; IDA PMID:27493202; IEA
- RPGRIP1L: located in, IDA; IDA PMID:17558409
- RRP7A: located in, IDA PMID:33199730; IEA
- RSPH1: located in, NAS PMID:36417862
- RSPH10B: located in, IDA PMID:31429579; IEA
- RSPH10B2: located in, IDA PMID:31429579; IEA
- RSPH14 (radial spoke head 14 homolog): located in, NAS PMID:36417862
- RSPH3: is active in, IBA | located in, IDA PMID:27120127; NAS PMID:36417862
- RSPH4A: located in, NAS PMID:36417862; IEA
- RSPH9: located in, NAS PMID:36417862
- SEL1L2: located in, IDA PMID:38538594; IEA
- SMO: is active in, IBA | located in, IDA; TAS PMID:21931618; IDA PMID:27727273; IDA PMID:32413283; 2 more
- SPA17: located in, IDA PMID:18421703; IEA
- SSTR3: located in, IDA PMID:28154160; IEA
- SUFU: located in, IEA | part of, IEA
- TBC1D30: located in, IDA PMID:17646400
- TBX3: is active in, IEA
- TMEM138: is active in, IBA | located in, IDA; IDA PMID:22282472; IEA
- TMEM216: located in, IDA PMID:22282472
- TOGARAM1: is active in, IBA | located in, IDA; ISS; IEA
- TTC21B: located in, NAS PMID:27806291; TAS
- TTC8: located in, IDA PMID:14520415; IEA
- TUB: is active in, IBA | located in, IDA PMID:28154160
- TULP3: is active in, IBA | located in, IDA; IDA PMID:20889716; IDA PMID:27932497; IDA PMID:28154160; 2 more
- TXNDC15: is active in, IBA | located in, ISS; IEA
- UBXN10: located in, IDA PMID:26389662; IEA
- UMOD: is active in, IDA PMID:20172860; IEA | located in, IDA PMID:20172860
- UNC119B: is active in, IBA | located in, TAS; IEA
- USP9X: located in, IDA PMID:26833328
- WDPCP (WD repeat containing planar cell polarity effector): located in, NAS PMID:27158779
- WDR19: is active in, IBA | located in, NAS PMID:27806291; TAS; IEA
- WDR35: located in, NAS PMID:27806291; TAS

Genes annotated directly: located in, IEA (115):
- ANKS6 (ankyrin repeat and sterile alpha motif domain containing 6)
- EML5 (EMAP like 5)
- LRRC56 (leucine rich repeat containing 56)
- CIMIP2B (ciliary microtubule inner protein 2B)
- ADCY10 (adenylate cyclase 10)
- RAB37 (RAB37, member RAS oncogene family)
- CFAP61 (cilia and flagella associated protein 61)
- STK36 (serine/threonine kinase 36)
- ARRB1 (arrestin beta 1)
- TTC21A (tetratricopeptide repeat domain 21A)
- DNAH14 (dynein axonemal heavy chain 14)
- WDR90 (WD repeat domain 90)
- MYOC (myocilin)
- RABL2A (RAB, member of RAS oncogene family like 2A)
- AJM1 (apical junction component 1 homolog)
- ADAMTS9 (ADAM metallopeptidase with thrombospondin type 1 motif 9)
- CFAP36 (cilia and flagella associated protein 36)
- TBC1D32 (TBC1 domain family member 32)
- WDR49 (WD repeat domain 49)
- HDAC6 (histone deacetylase 6)
- ABRACL (ABRA C-terminal like)
- HTR6 (5-hydroxytryptamine receptor 6)
- CCDC172 (coiled-coil domain containing 172)
- DNAH11 (dynein axonemal heavy chain 11)
- DRC9 (dynein regulatory complex subunit 9)
- ANKMY2 (ankyrin repeat and MYND domain containing 2)
- TEKTL1 (tektin like 1)
- STOML3 (stomatin like 3)
- BBIP1 (BBSome interacting protein 1)
- CEP20 (centrosomal protein 20)
- ATP2B2 (ATPase plasma membrane Ca2+ transporting 2)
- DNAI2 (dynein axonemal intermediate chain 2)
- CFAP184 (cilia and flagella associated protein 184)
- ULK4 (unc-51 like kinase 4)
- MAGI2 (membrane associated guanylate kinase, WW and PDZ domain containing 2)
- TMEM218 (transmembrane protein 218)
- NOTCH2 (notch receptor 2)
- PDE1C (phosphodiesterase 1C)
- BBS12 (Bardet-Biedl syndrome 12)
- RABL2B (RAB, member of RAS oncogene family like 2B)
- NPHP1 (nephrocystin 1)
- RP1 (RP1 axonemal microtubule associated)
- TEKT4 (tektin 4)
- BBS1 (Bardet-Biedl syndrome 1)
- ADCY6 (adenylate cyclase 6)
- EYS (EGF-like photoreceptor maintenance factor)
- FAM161A (FAM161 centrosomal protein A)
- AKAP4 (A-kinase anchoring protein 4)
- IQUB (IQ motif and ubiquitin domain containing)
- CFAP157 (cilia and flagella associated protein 157)
- SCNN1A (sodium channel epithelial 1 subunit alpha)
- KIAA1549 (KIAA1549)
- USP48 (ubiquitin specific peptidase 48)
- BBS10 (Bardet-Biedl syndrome 10)
- CFAP263 (cilia and flagella associated protein 263)
- LDHC (lactate dehydrogenase C)
- B9D2 (B9 domain containing 2)
- TMEM107 (transmembrane protein 107)
- CEP295NL (CEP295 N-terminal like)
- DLD (dihydrolipoamide dehydrogenase)
- PGK2 (phosphoglycerate kinase 2)
- TMEM67 (transmembrane protein 67)
- CFAP69 (cilia and flagella associated protein 69)
- CETN2 (centrin 2)
- CDK20 (cyclin dependent kinase 20)
- CFAP58 (cilia and flagella associated protein 58)
- CEP290 (centrosomal protein 290)
- GLI1 (GLI family zinc finger 1)
- ENKUR (enkurin, TRPC channel interacting protein)
- CIMIP6 (ciliary microtubule inner protein 6)
- SNTN (sentan, cilia apical structure protein)
- TTLL4 (tubulin tyrosine ligase like 4)
- CEP15 (centrosomal protein 15)
- NEDD9 (neural precursor cell expressed, developmentally down-regulated 9)
- SAXO4 (stabilizer of axonemal microtubules 4)
- TUBB4B (tubulin beta 4B class IVb)
- TUBG1 (tubulin gamma 1)
- PTCH1 (patched 1)
- NEK4 (NIMA related kinase 4)
- CPLANE1 (ciliogenesis and planar polarity effector complex subunit 1)
- CIMIP2A (ciliary microtubule inner protein 2A)
- CIBAR1 (CBY1 interacting BAR domain containing 1)
- ACE2 (angiotensin converting enzyme 2)
- RAB34 (RAB34, member RAS oncogene family)
- TUBD1 (tubulin delta 1)
- TEKT3 (tektin 3)
- NAXE (NAD(P)HX epimerase)
- MAFIP (MAFF interacting protein)
- ADAMTS20 (ADAM metallopeptidase with thrombospondin type 1 motif 20)
- FAM149B1 (family with sequence similarity 149 member B1)
- CALCR (calcitonin receptor)
- TTLL7 (tubulin tyrosine ligase like 7)
- CIMIP7 (ciliary microtubule inner protein 7)
- CETN1 (centrin 1)
- TMEM80 (transmembrane protein 80)
- ARMC9 (armadillo repeat containing 9)
- CFAP70 (cilia and flagella associated protein 70)
- TEKT2 (tektin 2)
- TEKT1 (tektin 1)
- IFT70A (intraflagellar transport 70A)
- CAV1 (caveolin 1)
- AURKA (aurora kinase A)
- MKS1 (MKS transition zone complex subunit 1)
- B9D1 (B9 domain containing 1)
- DNAAF1 (dynein axonemal assembly factor 1)
- USH1G (USH1 protein network component sans)
- PKM (pyruvate kinase M1/2)
- PACRG (parkin coregulated)
- ANXA1 (annexin A1)
- TTBK2 (tau tubulin kinase 2)
- TTLL5 (tubulin tyrosine ligase like 5)
- PDCL (phosducin like)
- PJVK (pejvakin)
- CIMIP2C (ciliary microtubule inner protein 2C)
- TEKT5 (tektin 5)

Genes annotated directly: located in, ISS; IEA (23):
- ADCY3 (adenylate cyclase 3)
- ADCY5 (adenylate cyclase 5)
- CYRIB (CYFIP related Rac1 interactor B)
- DNAI7 (dynein axonemal intermediate chain 7)
- EVC2 (EvC ciliary complex subunit 2)
- FANK1 (fibronectin type III and ankyrin repeat domains 1)
- GLI2 (GLI family zinc finger 2)
- HOATZ (HOATZ cilia and flagella associated protein)
- HYLS1 (HYLS1 centriolar and ciliogenesis associated)
- KIF12 (kinesin family member 12)
- KIF19 (kinesin family member 19)
- KIF27 (kinesin family member 27)
- MLF1 (myeloid leukemia factor 1)
- MOK (MOK protein kinase)
- PDE4C (phosphodiesterase 4C)
- PDGFRA (platelet derived growth factor receptor alpha)
- RILPL1 (Rab interacting lysosomal protein like 1)
- RILPL2 (Rab interacting lysosomal protein like 2)
- TEDC1 (tubulin epsilon and delta complex 1)
- TEDC2 (tubulin epsilon and delta complex 2)
- TTC23 (tetratricopeptide repeat domain 23)
- TTLL3 (tubulin tyrosine ligase like 3)
- TTLL8 (tubulin tyrosine ligase like 8)

Genes annotated directly: is active in, IBA (11):
TULP1, DLEC1, PROM1, TULP2, MAK, CATSPERB, TOGARAM2, TRPV3, CFAP47, USH1C, IQCB1

Genes annotated directly: located in, TAS (7):
- GRK2 (G protein-coupled receptor kinase 2)
- CYS1 (cystin 1)
- KIFAP3 (kinesin associated protein 3)
- TNPO1 (transportin 1)
- CSNK1A1 (casein kinase 1 alpha 1)
- PDE6D (phosphodiesterase 6D)
- KIF3C (kinesin family member 3C)

Genes annotated directly: located in, IDA (29):
- ANO3 (anoctamin 3)
- CKAP2 (cytoskeleton associated protein 2)
- EHD3 (EH domain containing 3)
- GRIN2B (glutamate ionotropic receptor NMDA type subunit 2B)
- GUCA1B (guanylate cyclase activator 1B)
- HTR7 (5-hydroxytryptamine receptor 7)
- KATNIP (katanin interacting protein)
- KIAA1671 (KIAA1671)
- KLHL4 (kelch like family member 4)
- MAP4 (microtubule associated protein 4)
- MNS1 (meiosis specific nuclear structural 1)
- NRCAM (neuronal cell adhesion molecule)
- SEPTIN2 (septin 2)
- SEPTIN7 (septin 7)
- SEPTIN9 (septin 9)
- SPAG8 (sperm associated antigen 8)
- SPEF2 (sperm flagellar and cilia associated 2)
- TTLL6 (tubulin tyrosine ligase like 6)
- TUBA1A (tubulin alpha 1a)
- TUBA1B (tubulin alpha 1b)
- TUBA1C (tubulin alpha 1c)
- TUBA3C (tubulin alpha 3c)
- TUBA3D (tubulin alpha 3d)
- TUBA4A (tubulin alpha 4a)
- TUBB (tubulin beta class I)
- TUBB1 (tubulin beta 1 class VI)
- TUBB3 (tubulin beta 3 class III)
- TUBB8 (tubulin beta 8 class VIII)
- WDR11 (WD repeat domain 11)

Genes annotated directly: located in, IDA; IEA (10):
TUBB2B, RPGRIP1, CFAP57, TUBB2A, TUBB4A, BBS5, OCRL, ENKD1, MACIR, TMEM237

Genes annotated directly: is active in, IBA | located in, IEA (5):
- TRPV4 (transient receptor potential cation channel subfamily V member 4)
- WHRN (whirlin)
- ANKS3 (ankyrin repeat and sterile alpha motif domain containing 3)
- DRC3 (dynein regulatory complex subunit 3)
- LZTFL1 (leucine zipper transcription factor like 1)

Shown not to apply (5):
- RAB14 (RAB14, member RAS oncogene family): located in, IDA PMID:17646400
- ARL3 : located in, IDA PMID:17646400
- ARL6 : located in, IDA PMID:17646400
- ARL2 (ARF like GTPase 2): located in, IDA PMID:17646400
- ODF2 : located in, IDA PMID:17646400

Complexes and other annotated entities (13):
- CPLANE complex: located in, NAS PMID:27158779
- Dynein-2 complex, light-chain variant 1: located in, NAS PMID:32229580
- Dynein-2 complex, light-chain variant 2: located in, NAS PMID:30065109
- Dynein-2 complex, light-chain variant 3: located in, NAS PMID:30065109
- Dynein-2 complex, light-chain variant 4: located in, NAS PMID:30065109
- Dynein-2 complex, light-chain variant 5: located in, NAS PMID:30065109
- Dynein-2 complex, light-chain variant 6: located in, NAS PMID:30065109
- Dynein-2 complex, light-chain variant 7: located in, NAS PMID:30065109
- Dynein-2 complex, light-chain variant 8: located in, NAS PMID:30065109
- Intraflagellar transport complex A: located in, NAS PMID:27806291
- Intraflagellar transport complex B: located in, NAS PMID:26980730
- Outer dynein arm-docking complex: located in, NAS PMID:35006274
- Radial spoke complex, ciliiar variant: located in, NAS PMID:36417862

Identifier: GO:0005929
Synonyms: eukaryotic flagellum; microtubule-based flagellum
Parent terms: is a membrane-bounded organelle; is a plasma membrane bounded cell projection
Child terms with annotated genes: ciliary pocket (3); motile cilium (346); BBSome (8); ciliary rootlet (9); ciliary transition zone (84); ciliary basal body (222); ciliary membrane (103); ciliary plasm (237); ciliary transition fiber (8); ciliary tip (67); ciliary inversin compartment (2); ciliary shaft (1); ciliary base (50); non-motile cilium (193); centriolar subdistal appendage (10)
